Disease: Vohwinkel syndrome
Species: Homo sapiens
Database: Rat Genome Database disease ontology annotations
Description: A syndrome characterized by severe, honeycomb-patterned palmoplantar keratosis, constrictions on the fingers and toes leading to autoamputation and mild to moderate congenital sensorineural hearing loss that has material basis in heterozygous mutation in the GJB2 gene on chromosome 13q12.11.
Identifier: DOID:0111339
Synonyms: congenital deafness with keratopachydermia and constrictions fo fingers and toes; congenital deafness with keratopachydermia and constrictions of fingers and toes; keratoderma hereditarium mutilans; KHM; mutilating keratoderma; mutilating keratoderma of Vohwinkel
Parent terms: is a autosomal dominant disease; is a sensorineural hearing loss; is a syndrome; is a palmoplantar keratosis; is a Congenital Hand Deformities; is a Multiple Abnormalities
Evidence codes: EXP inferred from experiment; IAGP association of genotype and phenotype; ISO sequence orthology

Genes annotated directly (1):
- GJB2 (gap junction protein beta 2): EXP from CTD; IAGP from ClinVar; IAGP from OMIM; 33 more
